Organism: Dictyostelium discoideum
Source: Gene Ontology annotations
Aspect: biological process
Evidence codes: IBA biological aspect of ancestor; IEA electronic annotation

Genes annotated directly (3):
- DDB_G0289421 (hypothetical protein): involved in, IBA
- DDB_G0291285 (hypothetical protein): involved in, IEA; IBA
- DDB_G0291896 (hypothetical protein): involved in, IBA

GO term: CENP-A containing chromatin assembly
The formation of chromatin containing the histone H3 variant CENP-A to form centromeric chromatin. This specialised chromatin occurs at centromeric region in point centromeres, and the central core in modular centromeres.
Identifier: GO:0034080
Synonyms: CENP-A containing nucleosome assembly at centromere; centromere-specific histone exchange; centromeric DNA replication-independent nucleosome assembly; DNA replication-independent nucleosome assembly at centromere
Parent terms: is a chromatin organization; part of kinetochore assembly
